Organism: Homo sapiens
Source: Harmonizome dataset HMDB Metabolites of Enzymes
Set type: metabolite
Association: protein-metabolite associations by manual literature curation
Measurement: association by literature curation

Genes (34):
PNLIPRP2, CPT1B, CEL, APOA1, MOGAT2, PNLIP, LIPC, LIPF, DGAT1, LIPE, CETP, PNPLA4, APOA4, LIPG, SLC27A1, APOC3, CD36, APOE, APOB, APOA5, PNPLA3, LPL, MOGAT3, MTTP, LIPA,
CES1, CPT2, P4HB, DGAT2, PLB1, MOGAT1, CPT1A, PNLIPRP1, MGLL

Gene set: TG(22:1(13Z)/18:1(9Z)/20:2n6)
Link: http://www.hmdb.ca/metabolites/HMDB51582
